Transcription factor: LTF (lactotransferrin)
Species: Homo sapiens
Database: ChEA3 tissue library, cervix
Content: genes co-expressed with the factor in samples of this tissue

Co-expressed genes (300):
KRT78, CLCA4, PLA2G4E, IGF2, SLIT3, IGKV2-30, SPRR1A, ATP13A4, NRXN2, ADGRF5, KLK12, IGKV2D-28, GJB4, TMEM132C, SLC5A8, IGKC, CILP, IGKV1-6, RIMBP2, TFF3, AF011889.5, MUC5B, ALDH3B2, PKHD1L1, CCL14,
SCGB3A1, IGKJ3, NDRG2, IGHJ6, DSG1, IGHD, KRT6C, CSPG4P11, ACTG2, RP11-478C6.2, ADAMTS19, FAM3D, SHISA6, AL365273.1, CDR1, CD27, DES, ITGA9, LDC1P, SIGLEC6, VWF, RP11-236F9.2, RP13-726E6.2, IGLJ2, SAA1,
SPDYE18, ADAD2, RP11-144C15.1, RP11-206L10.8, TRAV8-3, SYT14P1, RTL1, HMGN2P35, H3-7, PRR13P1, IGKJ4, MYCN, RAB44, MUC22, CYP4F24P, IGKJ1, NUS1P2, AC131097.4, ANTXRLP1, NRXN1, AC005779.2, ZNF727, IGKJ2, ADH1C, KRTDAP,
CRNN, FIGNL2, RSU1P3, IDSP1, IGKV1D-13, RP11-141C7.2, PRSS51, PRICKLE2, AC023908.1, RFLNA, CLDN34, CALML3, CTC-250P20.2, PNOC, NTF3, FXYD2, SMIM10L2A, AC130709.1, OR4N3P, SIGLEC17P, LAMP5, CADM3, RP11-574E24.3, KRT1, AC007875.2,
RP11-65B7.2, RP11-1036E20.7, RGS5, CTD-2547E10.6, H3P4, PRSS2, FXYD6-FXYD2, CTD-2285G11.1, TRGV1, PFN1P4, SSPOP, RP11-182J1.14, ACR, DEFB109B, REG3A, ACSM5P1, TRBV27, MRPL42P4, RP11-433C9.3, RNF186, VPS11, RP11-15B24.3, MGAM2, UGT2A3, CDX1,
AC055876.1, PLAC9, AC096579.13, UBE2Q2P6, DEFB109A, CYP4F25P, PAH, RP11-294C11.9, ACSM1, PGAM2, FOXS1, RP11-303G3.6, BMS1P21, DLGAP2, OR5BT1P, OR2A1, PPP1R2P2, UBE2Q2P11, RP11-382B18.5, CSPG4P5, PTP4A1P6, RP11-885B4.2, GUCY2C, RP11-741G21.1, HMGN2P15,
OR52V1P, DEFB109D, RP11-231C14.6, RP11-369J21.13, GPR79P, LINC02572, SEC16B, ZNF705A, RP1-131F15.2, TDH, RP11-481L19.3, RP11-166N6.3, RP11-522B15.6, CEACAM20, TRGV2, TMEM238L, AC016582.2, RP11-113C12.4, SAA2-SAA4, RP11-508N22.9, GPAA1P1, PGBD4P3, INHCAP, RP11-96C23.11, HCG22,
OR7E101P, PGR, RP11-403I13.9, AC004381.8, MRPL35P3, CFAP47, PFN1P3, RP11-119J18.1, RP5-937E21.8, FAM238A, RP11-402G3.5, ANKRD62P1, ACSM5, TRIOBP, RP11-73B2.6, CCDC179, PARP4P3, GRIFIN, TSPEAR, PPP1R2P1, RNY4P13, APOD, MUC3A, TMC3, GLUD1P2,
PFN1P10, RP11-404P21.9, AC090958.5, CFAP99, RP11-17M15.2, UBE2Q2P16, RP11-266K4.1, FXYD6, RP13-210D15.4, GOLGA8M, RP11-301M17.1, IGHE, RP11-343C2.7, ANKFN1, CCDC196, GLUD1P6, ADH1A, RPL13P6, TRIM26BP, NKX6-2, RP11-403I13.4, ACSM4, YWHAEP7, RP11-100G15.10, FAM90A2P,
FAM90A12, RP11-98L12.2, RP11-844P9.2, GCSHP3, MUCL3, OR5BK1P, FAM187B2P, RP11-613H2.1, ACOT6, PPP1R2B, SPINK7, CTD-2666L21.1, MYBPC1, FAM90A1, TPBGL, RP11-505K9.4, RP11-481L19.2, CYP2G1P, SFTA2, SCGB2A2, RP4-809F18.1, HMGN2P38, RP11-307N16.6, TSSK1B, RP11-74M13.5,
ADAM20P1, MIPEPP3, TBC1D26, LMOD1, DPYS, PRAC2, FLT4, BP-2171C21.2, OR5AH1P, TTC36, PFN1P8, MS4A15, RPL13, FMO2, RP11-690I21.3, TRBV11-1, RP13-210D15.9, CH17-212P11.5, RP13-228J13.10, STAB2, XKR7, CAPN3, RP11-340E6.1, ABCB1, UGT2B7,
RP11-466P24.5, RP11-123K3.4, AC144568.4, PFN1P6, LINC02881, LCE3D, KRT18P60, CTD-2104P17.1, OR52H2P, GXYLT1P4, RP11-1223D19.1, PDE4DIPP4, CA3, NKD1, RP11-1223D19.2, CTD-2313N18.7, RP11-81A22.5, IFITM4P, ITLN2, RP11-211N8.3, TM4SF18, SNX18P26, RBBP4P2, TMEM191B, RP11-23J9.7
